Organism: Homo sapiens
Source: miEAA, miRTarBase mature

microRNAs (113):
- hsa-let-7b-5p
- hsa-miR-106b-5p
- hsa-miR-10a-5p
- hsa-miR-10b-5p
- hsa-miR-1226-3p
- hsa-miR-125b-5p
- hsa-miR-1276
- hsa-miR-1292-5p
- hsa-miR-1296-5p
- hsa-miR-130b-5p
- hsa-miR-132-3p
- hsa-miR-142-3p
- hsa-miR-146b-5p
- hsa-miR-149-5p
- hsa-miR-15a-5p
- hsa-miR-15b-5p
- hsa-miR-16-5p
- hsa-miR-181a-5p
- hsa-miR-181b-5p
- hsa-miR-181c-5p
- hsa-miR-181d-5p
- hsa-miR-183-5p
- hsa-miR-18a-3p
- hsa-miR-193b-3p
- hsa-miR-195-5p
- hsa-miR-197-3p
- hsa-miR-212-3p
- hsa-miR-22-3p
- hsa-miR-221-3p
- hsa-miR-25-3p
- hsa-miR-296-3p
- hsa-miR-30d-5p
- hsa-miR-3160-3p
- hsa-miR-3163
- hsa-miR-324-3p
- hsa-miR-324-5p
- hsa-miR-326
- hsa-miR-328-3p
- hsa-miR-330-5p
- hsa-miR-331-3p
- hsa-miR-335-5p
- hsa-miR-339-5p
- hsa-miR-340-5p
- hsa-miR-34a-5p
- hsa-miR-34c-5p
- hsa-miR-361-5p
- hsa-miR-3613-3p
- hsa-miR-3674
- hsa-miR-378a-3p
- hsa-miR-378a-5p
- hsa-miR-423-3p
- hsa-miR-424-5p
- hsa-miR-425-3p
- hsa-miR-4255
- hsa-miR-4262
- hsa-miR-4496
- hsa-miR-449a
- hsa-miR-449b-5p
- hsa-miR-455-3p
- hsa-miR-4709-5p
- hsa-miR-4729
- hsa-miR-484
- hsa-miR-495-3p
- hsa-miR-497-5p
- hsa-miR-505-3p
- hsa-miR-520d-5p
- hsa-miR-524-5p
- hsa-miR-545-3p
- hsa-miR-548ac
- hsa-miR-548ae-3p
- hsa-miR-548ah-3p
- hsa-miR-548aj-3p
- hsa-miR-548am-3p
- hsa-miR-548aq-3p
- hsa-miR-548au-3p
- hsa-miR-548bb-3p
- hsa-miR-548d-3p
- hsa-miR-548h-3p
- hsa-miR-548j-3p
- hsa-miR-548p
- hsa-miR-548x-3p
- hsa-miR-548z
- hsa-miR-5588-3p
- hsa-miR-5680
- hsa-miR-5688
- hsa-miR-5696
- hsa-miR-570-3p
- hsa-miR-579-3p
- hsa-miR-6073
- hsa-miR-615-3p
- hsa-miR-627-5p
- hsa-miR-6499-3p
- hsa-miR-6507-3p
- hsa-miR-652-3p
- hsa-miR-664a-3p
- hsa-miR-664b-3p
- hsa-miR-6750-5p
- hsa-miR-6788-3p
- hsa-miR-6815-5p
- hsa-miR-6822-5p
- hsa-miR-6838-5p
- hsa-miR-6849-3p
- hsa-miR-6865-5p
- hsa-miR-7-1-3p
- hsa-miR-7-2-3p
- hsa-miR-744-5p
- hsa-miR-7977
- hsa-miR-8081
- hsa-miR-877-3p
- hsa-miR-92a-3p
- hsa-miR-92b-3p
- hsa-miR-937-5p
- hsa-miR-940

microRNA set: HSPA1B
